# GCUGGGA

Organism: Gallus gallus
Source: miEAA, miRBase Seed family mature

microRNAs (1):
gga-miR-6593-5p
